Set: PMC4677459-NIHMS65392-supplement-Dataset3.xlsx-NFKB1-Unnamed 1 NFKB1
Species: Homo sapiens
Database: Enrichr library Rummagene transcription factors
Study: PMC4677459
Set type: gene sets mined from supplementary tables of open-access papers
Resource: https://rummagene.com/

Genes (65):
ABCA1, ALOX5, ARHGEF2, ARHGEF39, BACE1, BAMBI, CACNA1H, CCL15, CCL20, CCL23, CCN2, CCR7, CCRL2, CD55, CD59, CXCR4, CYP27B1, DBI, E2F1, EGFR, ELF3, FABP5, FABP5P3, FCGRT, GBP1,
GBP2, GBP3, HDAC2, HIF1A, HOXC4, HSPA1A, ICAM1, IFIT3, IL17C, IRF7, ISG20, ITPR1, KCNH2, LCN2, MAT2A, MDM2, MMP2, NAIP, OXTR, PADI1, PCLAF, PLK1, PLK2, RAG1, RRM2,
S100A10, SAT1, SKP2, SLC2A1, SLC2A4, SLC6A4, SOX8, SPEF1, SPIB, TCEAL1, TFF1, TIMP2, TRAF1, TRIM31, UCHL1
